ribonuclease MRP activity
Xenopus tropicalis, Gene Ontology annotations

Catalysis of the site-specific cleavage of RNA by a catalytic RNA-mediated mechanism; substrates include the A3 site in the ITS1 of pre-rRNA.

Identifier: GO:0000171
Synonyms: RNase MRP
Parent terms: is a RNA endonuclease activity; is a hydrolase activity, acting on ester bonds
Aspect: molecular function
Evidence codes: IBA biological aspect of ancestor

Genes annotated directly (1):
- rpp40 (ribonuclease P/MRP 40kDa subunit): contributes to, IBA
